Organism: Homo sapiens
Source: MSigDB 2026.2.Hs, GO biological process

Members (24):
- C19orf84 (chromosome 19 open reading frame 84)
- DDX4 (DEAD-box helicase 4)
- DNMT3A (DNA methyltransferase 3 alpha)
- DNMT3L (DNA methyltransferase 3 like)
- FKBP6 (FKBP prolyl isomerase family member 6 (inactive))
- MAEL (maelstrom spermatogenic transposon silencer)
- MORC2 (MORC family CW-type zinc finger 2)
- MOV10L1 (Mov10 like RNA helicase 1)
- MPHOSPH8 (M-phase phosphoprotein 8)
- PIWIL1 (piwi like RNA-mediated gene silencing 1)
- PIWIL2 (piwi like RNA-mediated gene silencing 2)
- PIWIL4 (piwi like RNA-mediated gene silencing 4)
- PPHLN1 (periphilin 1)
- RESF1 (retroelement silencing factor 1)
- SETDB1 (SET domain bifurcated histone lysine methyltransferase 1)
- SMYD5 (SMYD family member 5)
- SPIN1 (spindlin 1)
- SPOCD1 (SPOC domain containing 1)
- TASOR (transcription activation suppressor)
- TDRD1 (tudor domain containing 1)
- TDRD12 (tudor domain containing 12)
- TDRD5 (tudor domain containing 5)
- TDRD9 (tudor domain containing 9)
- TNRC18 (trinucleotide repeat containing 18)

Set: GOBP_TRANSPOSABLE_ELEMENT_SILENCING_BY_HETEROCHROMATIN_FORMATION
transposable element silencing by heterochromatin formation
Exact source: GO:0141005
